microRNA set: PIK3C2B
Species: Homo sapiens
Database: miEAA, miRTarBase mature

microRNAs (50):
hsa-miR-3192-5p, hsa-miR-7151-5p, hsa-miR-4490, hsa-miR-362-5p, hsa-miR-218-5p, hsa-miR-3613-3p, hsa-miR-335-5p, hsa-miR-4753-3p, hsa-miR-520g-3p, hsa-miR-302d-5p, hsa-miR-4667-3p, hsa-miR-877-3p, hsa-miR-3973, hsa-miR-4747-5p, hsa-miR-204-3p, hsa-miR-4469, hsa-miR-1236-3p, hsa-miR-6506-5p, hsa-miR-130b-5p, hsa-miR-548ax, hsa-miR-1470, hsa-miR-4286, hsa-miR-128-3p, hsa-miR-4433a-3p, hsa-miR-2114-5p,
hsa-miR-4668-3p, hsa-miR-548c-3p, hsa-miR-30c-5p, hsa-miR-4646-5p, hsa-miR-483-3p, hsa-miR-30b-5p, hsa-miR-5196-5p, hsa-miR-548ao-5p, hsa-miR-4672, hsa-miR-551b-5p, hsa-miR-520h, hsa-miR-619-5p, hsa-miR-15b-5p, hsa-miR-302b-5p, hsa-miR-6507-3p, hsa-miR-101-3p, hsa-miR-30a-5p, hsa-miR-6768-5p, hsa-miR-4314, hsa-miR-4774-5p, hsa-miR-30e-5p, hsa-miR-4795-5p, hsa-miR-4320, hsa-miR-3679-3p, hsa-miR-30d-5p
